# PBX1 (PBX homeobox 1)

Organism: Homo sapiens
Source: ChEA3 tissue library, skin
Content: genes co-expressed with the factor in samples of this tissue

Co-expressed genes (300):
TTC28, MAGI1, FGFR1, HUNK, PREX2, TFDP2, RGMA, LDB2, ZNF423, IL17RD, SYT11, DRAXIN, AR, MAN1C1, GNG4, ADCYAP1R1, TCF4, ZNF532, JAKMIP2, NREP, C14orf132, ARHGAP28, MYLK, ATCAY, ABI2,
ZNF253, KAT6B, PCYT1B, NR5A2, PCDH18, ITSN1, PCDH11X, CD200, BMPR1A, FUT9, FZD7, PNMA2, SALL2, CPT1C, DACT3, TTYH1, ZNF8, TMEM132B, ZNF154, JAM2, PLEKHG4B, LARGE1, SBF2, PTPRD, DAPK2,
PEAK1, COL9A1, ZNF708, IGDCC3, SOX11, ADCY2, CRMP1, RIMKLA, ZEB1, GPC2, GABRB3, ATRX, FAM124A, E2F5, FGFBP3, ZNF660, FBLN7, CALN1, TERF1, MAST1, PTCHD1, ADGRG2, TNRC6B, LRCH3, IGSF1,
CCDC177, TRIM24, TBX5, S1PR3, IGF2BP1, WASF3, THY1, GALNT16, PROM1, ADD2, PIPOX, PTBP2, MTCL1, PSIP1, RECK, ZBTB8B, DENND2A, REV3L, B3GALT5, RAB3C, GALNT17, SSTR2, ZNF714, FBLN5, VSTM4,
CACHD1, ZNF382, GCC2, APELA, RAPGEF2, TUBA1A, CAMKV, KCNQ2, ORAI2, CTD-2554C21.2, PRKG1, ZNF793, TSSC2, MAPT, MED28, ZFP14, B3GAT1, ATP1A2, OLA1P3, MTARC1, CHST6, ADRA1A, CACNG8, POGZ, PKD1L2,
PIWIL2, NANOG, RYR3, UNC13A, NKAIN1, SPSB4, ZNF43, LIX1, LRRC2, CACNA1G, TMEM151B, CHRNA7, TCF7L2, TMEM130, SCAI, LHFPL6, DDR2, BPTF, RBPMS, YPEL1, CGNL1, ACOXL, CHDH, RND2, IGFBPL1,
NLGN3, FAM47E, GPR176, VGLL3, COLEC12, GRIA3, RP5-1000K24.2, TPTE2P2, ZNF850, NXPH1, SYNPO2, NHSL2, FRY, GLI3, FAM227A, ACBD7, PGRMC1, KIAA1549, PLAGL1, RUNX1T1, TNRC6C, FRRS1L, HECW1, ZNF788P, LUM,
ZDHHC22, RCOR2, TCF23, DPYSL2, IRAG1, MSI1, LRIG1, TET1, PNISR, VWC2, N4BP2L2, TMEM178A, TTC3, PRICKLE1, SIM1, VWCE, ZNF726, OLFML3, PCDH11Y, NFASC, PDGFRA, TUBB2B, LRRC3B, ZNF813, ZNF521,
APLP1, KIF5C, WSCD1, SCG3, SOX3, MAB21L1, BTBD17, LRRN1, VASH2, SCN3B, FAM131B, ZNF620, CCDC90B, HEPH, CNTNAP2, SEPTIN11, MAGEL2, SBSPON, CRABP1, DOK6, MBD5, MAP1A, SEPTIN3, TMEM78, ROR1,
BTNL9, FAM221A, AKAP5, SHC3, ZSCAN2, ABRAXAS1, CTCFL, ZNF738, CLIP3, PCCA, FCAR, DGKB, RP11-169L17.3, FIGNL2, MCF2L2, PHF21B, CACNG7, CRISPLD2, LMCD1, PARD3B, C5AR2, MOBP, ZNF681, WNK3, TMEM200C,
MID1, TIAM2, A1BG, ALPK2, SYT2, TMEM213, ZNF605, ZBTB25, EPC1, SHOX2, DCN, SCN1A, MAGED4B, ZNF345, INPP5B, AP3B2, ADAM33, ST8SIA3, C8orf34, ZNF260, SASH1, CACNA1C, PCDH15, CPAMD8, SEMA5A,
TLCD3B, AARD, AASS, SSBP3, RAB39A, QKI, PDZRN3, EIF4EBP2, TWIST1, ILDR2, SPIB, CFAP97D1, CORIN, PDE5A, NIBAN3, MEX3A, APPL2, F2RL3, PCDHB11, TVP23C, RGPD6, MARCKS, FOXN3, MASP1, FAT3
